Organism: Homo sapiens
Source: Harmonizome dataset COMPARTMENTS Experimental Protein Localization Evidence Scores (part 1 of 2)
Set type: cellular component
Association: protein-cellular component associations by integrating evidence from experimental studies
Measurement: association by data aggregation

Genes (6138):
MAP1B, RRP1, GOLGB1, NASP, HNRNPM, GOLM2, ZFPL1, SRRM1, RPA2, SLTM, CANX, BTF3, GRSF1, BCAP31, NOLC1, GORASP2, RRP1B, SCAF4, KTN1, THRAP3, G3BP2, SON, PDIA3, GOLGA2, KHDRBS1,
TUFM, CARS1, SF3A1, PABPC4, SERBP1, CS, HSPA9, NR1D2, PCNT, SAFB, SMARCC1, HSPD1, USP10, FXR1, CHCHD2, NUDC, HDGF, SNW1, GPKOW, KRI1, HNRNPK, HNRNPC, CALB2, HBP1, GATAD2A,
HDAC1, PDCL3, CFAP410, SARNP, ATP5F1B, CMTM2, DIABLO, BARHL2, KIF4B, KIF4A, PRPF4, TMPO, NOP58, SHMT2, JUN, NCAPH, NONO, TKT, RALY, CAST, GCN1, DTNBP1, HNRNPUL1, KIF11, TMEM87A,
NELFA, RCN2, PRPF19, TPR, TOMM20, NUMA1, GOPC, UTP6, PSMF1, CACYBP, SP1, ZC3H15, CREB1, API5, LGALS1, HSP90B1, ACAT1, DDX21, PRPF40A, RECQL, S100A6, NES, MTA2, ETFA, ETFB,
EIF4G2, EIF4G1, KIF20A, SDF4, PPP1R8, TOMM70, EBNA1BP2, SCAF8, KHSRP, LRPPRC, HP1BP3, APOA4, LRRC59, PHB2, LUC7L3, MCM4, SART1, MDH2, COX20, DDX42, CCN4, RNH1, MRPL45, QRICH1, SEPTIN9,
ST13, RBM12, SOX9, TRAP1, CRYAB, AKAP1, CDK5RAP2, DNMT3A, ARGLU1, CCNT1, RRBP1, PPM1G, ATF7IP, CNTN5, CFAP97, PDS5A, PDS5B, ADPRS, TCOF1, ITGAE, NLRP14, PHACTR3, RAD9A, ERGIC1, GSDMC,
CAMKK2, CAMKK1, LPCAT2, LPCAT1, DLEC1, ALPL, ETHE1, PSMB3, VPS13A, TMEM165, KRR1, ZNF830, SUGCT, DENND2B, ST7, LIF, RPL12, FUBP1, MTARC2, TTC27, OBSCN, SORBS2, PDSS2, FKBP14, BCLAF1,
MAP1S, PCNA, PCNP, ILF2, LMX1A, TGS1, G3BP1, PCSK7, CNRIP1, SKA1, PPP1R13B, JPT2, XRCC1, OPTN, BPNT1, SERPINB5, KLHDC3, RIPK2, PDCL, ACTN1, BEX3, ACTN4, SPDL1, KYAT1, COX5B,
SLC35F4, MMAA, ALG5, RDM1, ZNF655, ZNF384, PC, CFAP157, LGMN, APEH, SLC25A31, RIMKLA, STOM, SMU1, MPHOSPH10, ANAPC2, ANAPC4, PSMD10, EXOSC10, CALU, RFC2, TRIM8, TRIM3, DCXR, THRA,
FMR1, CALCOCO1, CALCOCO2, MRPS9, SOS1, GNMT, SMARCC2, YBX1, YBX3, RIF1, FRYL, HNRNPA0, CTSB, CTSF, EMD, PDPR, TMEM94, UBA3, UBA1, PHF20, GLUL, POGZ, IP6K1, NFKBIE, USP14,
SUPT5H, FXR2, RHBDD3, KLC4, CHCHD3, ZNF519, ZNF514, NDE1, PLPBP, INTS10, TXN2, YWHAE, CHST12, SCO1, BCORL1, DBR1, RUSC1, CAMSAP1, RBM26, RBM27, RBM25, RBM22, EPHA6, LSMEM1, RRM1,
TXNL1, SRSF11, NECTIN3, GFM2, DCTN6, KCMF1, USP36, TEFM, HNRNPR, CLYBL, MAP4, DAAM1, PDHX, AARS1, PPHLN1, FAHD1, UBTF, CDCA2, RELA, ZNF592, ZNF598, GLO1, TTC19, EPG5, WAPL,
PCM1, RTRAF, TUT4, TACO1, PHF3, BMS1, DOCK2, PPP1R14A, OCIAD2, TEKT2, FOS, SEC14L5, IL18, VPS26C, LTA4H, AKR1B1, NUP153, MAPK1, MAPK6, SYAP1, CCDC181, GPRIN2, DDHD2, RAB29, CSRNP2,
BUB3, TMEM131, INPP4B, RPS25, RPS20, RPS21, GLG1, CAGE1, USF3, VHL, CDKN3, KCTD20, APBB2, WDR3, WDR1, ACOD1, ATP6V1E1, DDI2, RFC5, CBX5, ERCC3, ERCC5, PFKM, OXA1L, CKAP5,
PCMT1, SH2D4A, PHAF1, ARG1, ABL1, FASN, HNRNPD, KCNF1, CTBP1, EPS15L1, GART, GARS1, TCIRG1, YRDC, ABTB1, RPS6KB1, POLR3E, POLR3B, POLR3C, GLT1D1, SCRN2, SLC6A14, HMGCS1, CALHM3, ACO2,
TMEM69, IGFALS, PDXDC1, ZNF544, RARS1, PCYT2, PTGES3, CCAR1, C3orf18, TIGD1, TIGD7, NOP14, EPRS1, SCML1, CDHR3, NOP53, ZNF789, CNKSR1, CNKSR3, TBC1D12, CACTIN, TTI2, AHR, LAPTM4A, UHRF2,
KNL1, FAM50A, AAMDC, FHL2, FTH1, KLHL7, SYNE2, UBQLN2, FLNA, PRKCSH, PSMD8, PSMD4, PSMD7, TCEANC, HDAC2, HDAC9, CMC2, HDHD5, CEBPE, ATP2C1, RARG, RSL1D1, NMT1, ODF2L, PLAA,
ZC3H14, RNF111, ZC3H18, DHX9, B2M, NOP2, LRPAP1, MUS81, PLRG1, ADNP, PUM3, SECISBP2L, ZNF3, CDR2L, BRD1, ZSCAN1, VIL1, SUPT20H, SRRM2, ARHGAP28, GALK1, SCAF11, GNA12, OGDH, H3-3A,
LRRC41, LRRC46, FNDC1, PWWP2B, ODAD3, KASH5, CITED2, NANS, CGRRF1, RPA1, REC8, CHMP2B, NCAPG2, FOXP1, YAF2, VCF2, CCDC59, FBXO38, ACBD3, ACBD5, RNF19B, CCDC6, WDHD1, LMNB1, MRPS28,
MRPS22, ZNHIT6, ATP5ME, ME2, CLPP, CLPB, KRT13, MEPCE, KCNC2, COL11A1, FUS, SMARCE1, CLK4, LYSMD3, SPATA32, PRP4K, ZNF470, KPNA5, FRS3, B4GALT1, PPP2R1B, HSPB1, TAF7, TAF5, TAF1,
TSPAN33, PDCD5, HDLBP, ARFGEF1, KARS1, PDCD11, ATP5IF1, VAPB, VAPA, CFAP95, PRPF8, BAG2, BAG3, NAP1L1, USO1, TARBP1, PSPC1, PTPA, TBC1D23, AK1, TBCB, SLC24A1, EXOSC9, NOC2L, IFI16,
LRRFIP1, TFIP11, SUN2, H3C10, USP22, CARD8, PARN, DDX5, DDX1, ZNF217, IPO5, NIFK, RAD21, JPH4, SLITRK3, TST, ARMCX3, FUT8, SFN, NOP56, LTAP1, PIN1, ZC3H4, NUP88, APOL6,
LCP1, TESK2, PKM, H3-4, CEP170, NCAPG, MIS18A, CD81, BNIP3L, HARS2, PTBP1, CACNA2D3, LONP1, RCC1, GRAP2, NDUFAF1, NDUFAF2, MAVS, FOXP3, DNAJB4, EVC, TJAP1, UQCRQ, PTPN1, C10orf95,
AKAP8L, PSMA5, SYNRG, UBR2, ZNF821, LRIG3, ZNF317, TEX35, GSTP1, FAM114A2, AHSA1, TOMM6, MCRS1, TGM2, EIF3I, EIF3E, EIF3F, MKKS, DIDO1, POLR1F, PPP1R37, RBM8A, TTF1, ANXA1, ANXA3,
PYGL, PGM2, CDC27, CDC26, BICRAL, SLC38A10, ESF1, ZC3HAV1L, TARDBP, IFT54, MMP15, CDAN1, TSC1, AMACR, CALD1, CSTF2, SYMPK, UCHL1, FLNB, ICA1L, TXN, EPS15, PRCC, ACAP2, LPP,
GALNT2, WDR27, IGF2BP2, KIF1C, NSFL1C, R3HCC1, BOD1L1, PJVK, ASMTL, UPF3B, XPO5, SESN2, MSL1, TBL3, PDE8A, MED8, AFP, TET2, PRDX4, PRDX1, AXIN2, ACADM, ACAD9, SMARCB1, FXYD5,
TSC2, RCN1, OGFOD2, RASGRF1, POLR1A, ECHS1, SUGP1, EEF1AKMT3, PFKFB3, SETD5, RRM2B, TP53, RBFOX2, FBXL4, PITRM1, TOMM22, ERAP2, IDH3B, FLOT2, SERHL2, BSDC1, EXOC7, EXOC4, SSH3, ZNF766,
ANKRD40, RBM33, RBM38, MCMBP, SLC10A3, FAM9B, SPAG9, POFUT3, TMEM132C, TMEM39A, HIC2, ZNF263, MRM2, IBTK, RAD51, INTS6, INTS4, INTS8, MPP3, SPTB, SURF2, SURF6, CCDC136, VPS50, MAP2K4,
BDNF, KDM5D, GYS1, ETV4, IKZF3, CPLANE2, CDR2, LUZP1, GOLIM4, THSD1, DPYSL2, TMC3, MLF2, CFLAR, RSPH3, LARP4B, KIAA1191, VCP, PBX1, MRPL28, CHD1L, TSHZ1, DGLUCY, CTPS1, WRAP53,
CEP126, TTC1, MCPH1, GRPEL1, BRF2, RRP15, CMTR1, ERC1, CDK16, GINM1, TBC1D4, SPEN, GNAS, PTCD3, UBE2I, WWC1, RNF6, RNF2, LARP4, LMLN, ZNF695, RUVBL1, TIMMDC1, ZNF347, NUDT15,
LGI3, TBC1D22B, NKTR, BRCA2, SUSD6, GTPBP4, GTPBP8, PLK4, POLQ, SMS, PCGF5, MAGED1, STC2, SGTA, TRIM46, TRIM42, HMGN3, CPSF6, GCC1, ZNF354B, WWTR1, SGO2, GABPA, TIMM9, KCNE5,
ADAMTS20, CIC, MTA1, BACH1, RPS6KA2, CD74, NQO1, CANT1, IGF2BP3, TDRKH, PER3, RPUSD3, CTDP1, FSCN1, NLRP10, SMCR8, ZSCAN20, ABHD14A, ASCC3, TACC1, TACC3, KIF20B, MKI67, RPL35, RPL30,
ATF1, ATF2, GPI, SNRNP27, SAMM50, WRNIP1, EPS8, DNTTIP2, GADL1, HAS3, NAA16, UBE2C, EIF5, MKX, HIBADH, ADGB, HDIP1, KATNIP, TNFAIP1, ANKRD34A, ARHGEF10, PRMT2IP, RBM6, RBM5, COA3,
FBLN1, TOP6BL, ZNF185, MRE11, BORCS5, ALPK2, FLII, ARHGAP11A, SFXN3, CCT8, DLAT, FABP2, SEC61B, DOCK3, EP300, PPP4R3A, MED12, EIF5A, RAF1, CLCC1, HEXIM1, DRAP1, ZNF48, CDC45, RCCD1,
NUDT6, MEF2D, RPLP1, PQBP1, LRCH3, GARIN2, OGG1, FAM174C, FASTKD4, RNF44, NCOR2, NCOR1, CCN2, HADHA, FAM3C, MICOS10, SHC2, PSMC6, MARCHF7, ZNF800, NME8, MATR3, MCM7, MCM6, MCM2,
TMF1, WTAP, C8orf48, P4HA2, P4HA1, MRPL50, NF2, ATXN2, SYNJ2BP, KPTN, NIBAN2, SNRPA1, USF1, TBX19, CCNB1, LIMA1, TCF7L2, DDO, CASP8, AKT3, SPACA9, LINC02693, HROB, BLZF1, TNKS,
PDLIM7, PDLIM3, BKGD, QKI, PPFIA1, RTN4, HGS, RAMAC, KIAA1671, RPAP3, OSBP, FIRRM, CRBN, SPATA31F1, SRFBP1, HOMER3, BTD, ATXN2L, YOD1, PRMT5, THAP11, FLYWCH1, ADA, H2AC8, CELF1,
PLCG1, GNL2, MTDH, SLC46A1, ZNF200, PASK, GLYR1, PALB2, NSMAF, BPGM, CEP63, MRPL41, TSPOAP1, SLC26A8, TRIP4, ARFGAP2, NPM1, ESS2, BYSL, VWA5B1, BNIP3, EGFR, WDR81, USP25, USP24,
ADAMTS1, ARHGEF1, TERF2IP, C1orf56, ZNF507, RACGAP1, ZBTB2, CUL4B, IMMT, SLC60A2, MAPRE1, RNF216, ENAH, MED24, SEPTIN2, YARS1, ALDH4A1, HMGXB3, LAX1, ZCCHC8, ZCCHC7, TUT7, CHADL, ARID3B, AKT1S1,
PLEC, FNBP1, FNBP4, APOOL, NR3C1, RBM10, RBM17, RBM15, MVP, CYB5R3, RBBP6, SOX6, TGOLN2, ARHGEF40, STAU2, CRTC2, CD2, RPL22L1, GOLGA1, GOLGA3, GOLGA4, GOLGA5, ZNF287, RAD23B, RCOR1,
LDHB, DNM1L, AIP, LRGUK, XPNPEP1, EIF2B2, EIF2B3, MYBL1, MYBL2, SRPX2, SRSF7, SRSF6, TIPARP, PLPP4, ZNF326, PIGY, ATG2B, SWT1, CRYZ, AKAP4, AKAP8, AKAP9, DNAJC8, DNAJC2, MECP2,
CDK5RAP3, BAD, NUCLEOLIN, NCSTN, ARHGDIA, TANC2, SHC1, AHNAK, FRMD5, FRMD6, DPF2, GPALPP1, GMEB1, DIPK1A, ZRANB3, ZRANB2, AAK1, SNRPA, PRKAG2, ZDHHC18, DNAI1, HINT1, MOSPD3, HDX, ARFGAP1,
U2AF1, U2AF2, ACTL9, TXLNG, RALGPS2, MIER1, PPP2R5D, PPP2R5E, CAPN14, SYNJ2, CDX2, OAS3, POMP, RPS10, RPS14, PTPRE, IFT20, GAPVD1, DMPK, RC3H1, WDR37, WDR31, MBD4, REXO1, SLC25A13,
CCDC15, ZNF280A, COX6B1, IRF9, ZBTB11, SERTAD2, SERTAD4, BID, PPP1R42, PARK7, FOSL2, IDH3A, VIM, FBXO44, AGA, CSDE1, COL1A1, NSDHL, SUB1, CLGN, FCER2, MEOX1, HSP90AB1, POLR2F, POLR2A,
ITFG1, SIN3A, TAB3, TAB1, ANKIB1, AMPH, SIM2, ICE2, PRKCA, PPIL2, YJU2, RPL14, TOMM34, RPL10, RPL19, GPATCH1, MORF4L2, TBL1XR1, PI4K2B, UBXN7, ANLN, SSBP1, SF3A3, ZNF23, RANBP3,
CAPRIN1, SLC9A5, PLCB3, COG6, PAK1IP1, MNAT1, CREB3L1, DUS2, IWS1, OSCP1, RNF20, MARS1, CNOT3, RNMT, CCDC124, DTYMK, TCF20, PSME3, MTFR1L, CDKN2A, CYP4V2, ZNF862, GSR, XRN2, PABPC1,
KIAA0586, PCK2, THOC1, WIPF2, RBM48, PPM1K, GINS3, AP3B2, SPAG7, NFKBIA, NUCB2, IL1R2, CDC50A, SAMD15, FMR1NB, DDX18, ARMC10, TERB2, COPE, PM20D2, GPR132, HAL, RESF1, LRRC71, RAI14,
PNPLA1, SFPQ, WBP11, TMEM115, MYO18A, WDR93, SOAT1, SMC5, LTV1, TXNRD1, MCM3, CCDC47, CCDC40, COASY, CDKL5, CDKL3, PCMTD1, CARMIL1, TOR1AIP1, KIFAP3, LAMTOR1, STRN3, GPSM2, ANAPC16, ANAPC11,
PILRB, HADH, KGD4, MRPS30, TAF15, FH, NKAP, CSK, CLOCK, KAT6A, TYW3, SPATA20, SCAMP2, GOLM1, HSP90AA1, RAB3C, PDCD6IP, ACTL6B, HSPA6, HSPA5, LIFR, KHDC4, CEP89, SRPK1, SRPK2,
PES1, TMEM44, GCA, NUTF2, PRPF40B, SEPHS1, PAPOLA, ZSCAN30, CYP51A1, FSAF1, IARS2, USP47, RPS6, RPS8, RPL24, ATG7, ZMYM3, GTF2I, LPIN2, NUP35, SLC1A5, MIPEP, CREBBP, SF3B1, SF3B2,
NSMCE4A, CWC25, CFAP119, UQCC4, RGP1, KRT80, CCDC137, TECR, UFL1, CNP, AHNAK2, RSBN1L, OTUD5, OTUD3, SPIB, RAD17, PLEKHA3, UBN2, CC2D1A, STUB1, CAPN1, SEPTIN12, PRRC2C, CDV3, BCL11A,
FKBP4, FKBP3, C9orf78, BRIX1, ARID1A, SUDS3, MRTFB, EIF4H, EFNB1, PI4KB, OXSR1, SND1, RPL10L, USP2, PSPH, MYO5C, GBP5, KNOP1, STAT1, HTATSF1, ALDOA, ALDOB, ZNF70, ZNF76, CPS1,
SPATS2, PHF20L1, NSRP1, ITGA3, ITGA5, ITGA7, UFSP2, INKA2, ITGAX, ITGAV, SLC36A4, RLF, CRTAP, CPEB4, SRBD1, OPA3, AAAS, SAGE1, AAGAB, ZNF112, PRKAR2B, ITGA2B, PHACTR4, PHACTR2, OGFR,
TIMM44, ERGIC2, ERGIC3, SPG21, GSDMA, DLGAP5, FBXL14, OIP5, PTPN18, PTPN12, PTPN14, LYAR, TRAPPC6B, FOXS1, CHMP7, CHMP5, TDG, LRRC27, CIP2A, LRRC23, MPDU1, LRRC20, FBXL9P, LPCAT4, LPCAT3,
TAGLN, CCDC174, CCDC175, BBOF1, EBP, SEC61A1, RAB3GAP2, RAB3GAP1, SGSM3, KDM1A, KDM1B, BTG2, BTG1, SRD5A3, GGA1, GGA2, FHOD1, PSMB7, PSMB5, PSMB4, PSMB2, TRIML2, NACC1, SH3KBP1, EVI2B,
FOXN2, SNAP91, PIMREG, CIBAR1, SYCE1, TP53I3, RALBP1, ZNF839, LRIF1, SLC17A9, SLC17A5, ITCH, COBLL1, HOXB13, IFT81, PPP3CA, GPATCH2, MTCH2, MTARC1, BRIP1, TTC28, TTC24, TTC23, ENO3, SRRD,
MCL1, SORBS1, SORBS3, ODC1, FKBP15, FKBP11, FBXO11, CCDC71, STEEP1, RADX, RMI2, UNC5C, CCP110, SDR42E1, ALOX12B, EPB41L5, ACSS2, GSDME, LRRN1, ZBTB7B, DKK1, C14orf119, DNPH1, UFD1, ILF3,
DENND2D, PPP1R26, NGLY1, ZCCHC24, OTULIN, ANKS1A, ADAM17, U2AF1L4, NDEL1, SP140L, TC2N, FAM151B, FAM151A, CDC34, CDC37, PGLS, CCNA2, DYNC1I2, SKA3, SKA2, PPP1R13L, PYY, LAMB1, LAMB3, LAMB2,
MPHOSPH9, MPHOSPH8, MPHOSPH6, ASTN2, MGA, ADSS2, SAMD4A, SAMD4B, ZW10, RSRC1, RSRC2, ARHGAP40, NUP107, CDC42EP3, CDC42EP2, CDC42EP1, CDC42EP4, ABI1, TESC, IL24, TIMP1, CLINT1, ADCY6, ADCY3, ADCY9,
CLBA1, XRCC5, XRCC4, XRCC6, MEIS3, MEIS2, MEIS1, C20orf96, ELAC2, MACROH2A2, ADCY10, BHMT, MCCC1, ACACB, ZDHHC3, LHPP, GLT8D1, REG1A, REG1B, OSR1, BCL6, BCL3, NPEPL1, CLMN, MTM1,
SERPINB8, SERPINB1, SERPINB3, FAM76B, EXD3, EXD2, ELP5, ELP2, SPRYD4, SPRYD7, KLHDC4, KLHDC1, HDDC2, HDDC3, SPATA12, C11ORF48, CSTPP1, HFE, KCNJ5-AS1, ZNF213, GPR142, RIN2, MMS19, ZNF419, ZNF415,
GLIPR2, ZNRD2, POU4F3, ACTN2, EZR, HEMK2, ABLIM1, GPR157, ARB2A, GSTZ1, SPART, NAPEPLD, CRYZL1, NAT9, TMEM258, LYSET, SIPA1L2, SLC35F2, MPC1, TSPAN12, TSPAN14, TSPAN15, TMUB1, SYNCRIP, MMAB,
ALG8, PDXK, ALG2, TRAPPC14, KLHL17, KLHL18, SLK, MEAF6, NOTCH3, DYNLT2B, RAPGEF1, RAPGEF3, SNRPD3, SNRPD2, NMBR, IFT43, IFT46, PIERCE1, CAPS2, ADIPOR2, MARK4, MARK3, IGBP1, TPD52L2, TPD52L1,
EFCAB11, EFCAB13, EFCAB14, WDR13, WDR12, WDR17, WDR18, FAM204A, USP9X, SPMIP3, NKX6-1, KCTD10, KCTD17, KCTD18, H6PD, SLC25A30, CHMP6, EEIG2, EEIG1, AGPS, C8orf33, CFAP418, SSRP1, C3orf62, GPC2,
GPC5, GPC6, NSD2, ALDH3A1, EDC4, ATXN3L, MYO19, ANAPC5, ANAPC7, PSMD14, PSMD13, PSMD12, RTF2, NMI, LEUTX, MOB2, NHSL3, CHPF, DHX29, ZFHX4, DENND10, RAB27B, PABIR2, CYP2D6, DHX40,
TRIM2, TRIM5, TRIM7, PPA2, NUP62, SIPA1, RMND1, CCDC171, NFYB, NLE1, SKIL, CYTH1, CYTH3, DPH3, SPAST, PAH, TAF4B, DCT, TRPT1, ARCN1, AEN, CEP128, EIF4EBP1, YBEY, INTS11,
RILPL1, RILPL2, C16orf46, LYPD5, RGS5, RGS7, FSD1L, CDK2AP2, MRPS7, MRPS5, IFI30, FAT3, LSM6, AKR7A2, MARCHF10, PLCD3, PLCD1, H1-4, H1-2, SOS2, CAB39, BCL2L14, BCL2L13, BCL2L12, GTF2H1,
ALDH1B1, RYK, BLOC1S6, SLC38A5, SLC38A7, SLC38A6, SLC38A9, NCOA3, NCOA6, NCOA7, NCOA5, CISH, SREK1, ERG, CBLL1, ERH, RTL5, DEXI, IDI1, IPMK, UBXN10, UBXN11, FCHSD1, FCHSD2, HIGD2B,
MESD, OSTM1, FANCG, FANCE, FANCL, ADGRD1, HOXA3, HOXA2, CIAO3, MTX1, LIAS, ATP10D, CDPF1, WWP1, TPI1, CTSH, CTSA, CTSV, AFF4, UBA5, PWP2, PWP1, PHF23, RPAIN, PNO1,
GPR61, RPAP2, POGK, SDS, PRUNE2, IP6K2, ACOT13, NFKBID, BLTP2, DLX5, GATAD1, PDGFC, VAV1, TP63, PYGO1, PYGO2, FERMT2, DNAAF10, WDR91, SYNGR2, USP6NL, USP11, USP15, USP18, INPP1,
UBAC2, UBAC1, RHBDD2, RPL7A, CHCHD7, CHCHD5, ZNF512, ZNF510, ZNF516, HNMT, TMTC2, TSPYL4, TSPYL2, XIRP1, VWF, GARRE1, B4GALNT4, C18orf32, FOXP4, NRP1, STRAP, UBL4A, SIGLEC10, KIFC2, KIFC1,
PROS1, NCKAP5L, TNKS2, HS6ST1, HS6ST2, AGAP2, YWHAH, YWHAB, YWHAG, FCRLB, CHST11, CHST10, ROCK2, LRRC7, MORN4, PLD1, PLD2, RRP8, DOCK1, ZNF75D, ACSBG2, TNFRSF12A, SCNN1D, TSLIG3B, SCUBE2,
SMIM14, PPIG, PPID, PPIB, FGF1, DCPS, PTHLH, THEMIS2, TPPP3, PIR, ANKRD52, ANKRD50, KBTBD7, KBTBD4, KBTBD2, FAM91A1, RBM23, RBM28, ARL3, ARL2, ARL6, RRM2, TSR3, TSR2, NECTIN1,
PIDD1, RWDD2A, SLC4A7, SLC4A3, SLC4A2, DCTN2, DCTN3, KNTC1, BROX, MXRA7, IGSF3, ITGB2, ITGB5, ITGB7, ITGB8, SLC37A1, KCNA10, NRDE2, MAP3K20, ALDH5A1, SPTY2D1, TCTA, CASD1, RNASEH2A, RNASEH2B,
NEIL1, AHI1, C1QBP, RAD54L, ABCB1, ABCB7, ABCB6, ABCB8, SNRNP200, GADD45B, ZYG11B, ZNF276, ZNF275, ZNF274, CTXN1, MAML2, MAML1, HERC3, HERC6, PRR33, SHFL, MKNK2, OSBP2, LRP4, STIM1,
STIM2, MAP2, MAP7, CAMLG, PTPN23, SERPINI1, FANK1, C6orf132, EBPL, TOM1L2, ANKMY1, ANKMY2, MYCBP2, TBX2, SUPT4H1, EED, MAPKAPK5, MAPKAPK2, SAMD9, LRRC14, LRRC10, EXOC3-AS1, SGF29, CCDC106, TTC21B,
SPATA9, AP5Z1, AFG2A, NTMT2, FGFR1OP2, ARFRP1, KDM2A, TRAPPC9, TRAPPC8, TRAPPC1, TRAPPC3, TRAPPC4, TSLIG2, WDCP, C2orf42, FOXM1, GDAP2, GDAP1, ILDR2, NADSYN1, GATD1, CDCA7, CDCA5, CDCA8, RSF1,
SPRED1, SPRED2, RELB, KLK5, ZNF846, COPS8, COPS2, COPS6, COPS4, COPS5, ZNF593, ZNF599, FDFT1, FAM135A, IGF2, FBXL20, SSB, TEX15, THYN1, NTF3, UGDH, TSEN54, CXADR, SLC75A1, GALNS,
TTC17, TTC13, EPGN, SLC31A2, ZFP90, EGR1, DALRD3, INF2, PROK1, PTDSS1, PTDSS2, CNTD1, ZEB1, OBSL1, FBXO45, FBXO43, FBXO42, SFRP5, KIAA1217, CEMIP, EPCAM, COL6A1, WBP1, TCEAL9, WBP4,
KLK10, MORF4, C8orf82, LRRK1, MRPL10, MRPL17, MRPL18, SNCG, SNCB, RNF126, RNF125, RNF121, GPN3, NBN, NFKB1, NFKB2, SIAH1, PDZRN3, DDX24, TWSG1, P2RX4, HSPBP1, RMDN2, RMDN3, DENND1C,
DENND1B, DENND1A, DIS3, BAP1, ZCCHC10, RTL4, FBH1, FBXW10B, PTGR1, IFRD1, CEP112, BPNT2, FZD10, CHKB, MRI1, MAPK1IP1L, DST, DSE, PDAP1, SLC22A23, ZNF83, ZNF81, SCARF2, TRPC4AP, CCDC77,
IMMP2L, NFATC2, NFATC4, GFER, CYP26B1, SRRT, VPS53, PVR, FAM219B, NRIP1, CDKN2AIP, OCIAD1, SH3GLB1, CHERP, HELQ, MYADM, TEKT5, KIAA0753, SAFB2, SEC14L1, UPF1, KRT6B, IL13, IL15, EFHD2,
ABHD12B, ZDHHC20, ZDHHC23, MS4A8, ZNF140, DNTT, ZNF146, MAGOH, SOD1, PKIG, NIT2, TYSND1, KANSL1L, LIAT1, ZFTRAF1, NUP155, MAPK3, THNSL1, ZC3HC1, SYNPO, ALMS1, ATRNL1, MBTD1, CTCF, HSCB,
ZNF426, ZNF428, CCDC186, NEDD8, P2RY11, SFR1, DAB2, WNT7A, CSRNP1, COX6C, BUB1, OGT, TMEM134, TMEM138, C19orf44, XK, ANKFN1, COQ5, FCHO1, PNPO, LIMCH1, CLDND1, RIC8B, PHF8, WWC2,
PHF6, PHF7, PHF2, RABAC1, C2CD4B, RPS26, RPS24, RPS23, RPS28, RPS29, ATRX, CHMP1A, PREB, PREP, C22orf46P, TTC9C, NOSIP, ENTPD5, ENTPD1, SNAPC5, TNFRSF10A, ZFP14, PROCR, KIF3B, KIF3C,
STAMBP, CGB8, CGB7, CGB2, EMP2, TMSB4X, SVBP, CCDC22, CCDC24, KCTD21, CIAO2B, CEBPZ, APBB3, BCLAF3, WDR7, WDR6, WDR4, DIAPH3, SNX33, SNX32, TRIM52, CCNDBP1, HSD17B1, ALDH3B1, PSKH1,
PEBP1, CEP192, TNFRSF21, PROSER2, HTATIP2, SLX4IP, SLC29A2, SLC29A1, GNL3L, RFC4, RFC1, CBX8, CBX7, CBX6, CBX4, CBX3, CBX2, CBX1, ACADSB, DNAJC15, SHOC2, ERCC1, ERCC2, ERCC4, KDF1,
MRPS15, MRPS14, MRPS11, MRPS10, TMEM131L, PFKL, PRIMPOL, THOP1, CLEC4G, CLEC4E, SSR1, SSR3, CTTNBP2NL, KLHDC10, FASTK, B9D1, PAGE1, RPP25L, MBP, PLAAT1, CKAP4, BCL2L1, NEGR1, FAM193B, AFAP1L1,
SLAIN2, CPA2, CPA4, CLMB, ARG2, ABL2, BAIAP2L1, PLGRKT, TADA1, TADA3, CD55, SRP54, KDM8, SRA1, SPATA2, SPATA7, SPATA6, PTRH2, CTBP2, MFSD11, GTF3C1, MFSD12, CD99L2, GAR1, FRAT2,
SIGIRR, MTIF3, MTIF2, MIDEAS, AKNAD1, FAM20C, AGGF1, EEA1, NIPAL3, CHID1, AHCTF1, ARL2BP, CHM, RINT1, SERINC1, AJM1, KXD1, NPFFR2, ABTB2, CIPC, TRADD, RPS6KB2, BUD13, OTUB1, NPTN,
DCAF7, DCAF4, CNTNAP1, POLR3F, POLR3G, POLR3K, POLR3H, DNMT1, MTPAP, FOXJ2, CDK11A, SCRN3, SCRN1, TMEM205, KIAA1328, MPND, OAZ2, OAZ1, DVL2, DVL3, EEF1D, IL20RA, RPL8, RPL9, RPL4,
RPL5, RPL3, FEN1, SCD, TMEM65, TMEM68, UGT8, PAXBP1, ZNF628, ZNF622, APAF1, BRWD3, ACVR1, HOOK2, HOOK3, OARD1, ZSCAN12, ZSCAN16, ENOX2, WDR41, WDR47, PTF1A, C5orf22, C5orf24, MKRN1,
ACO1, MKRN3, MKRN2, C1orf159, CFAP107, LHFPL2, KIF21A, PRKD1, PRKD3, ITM2B, KLF7, KLF5, KLF4, KLF9, MCTS1, REST, SFSWAP, POU1F1, VPS25, ADNP2, ZNF540, ZNF543, MAP3K19, ZNF549, VPS29,
RARB, NMT2, PHGDH, CEP15, TIGD4, KIAA1958, MRPS18C, MTREX, AMOTL1, DNAJC17, DNAJC13, DNAJC11, DNAJC18, EDF1, SUPT16H, SCML2, IER3IP1, KIAA0319L, EVX2, PRAMEF12, EME1, PCNX4, PCNX2, METRN, HARS1,
FIS1, ZMIZ2, RNFT1, ELOF1, MFHAS1, DHX15, DGCR8, ZNF782, ZNF787, ZNF786, RPP40, SMIM20, RHOT2, PGS1, UBE3B, UBE3C, UBE3A, MTFR1, MTFR2, GLOD5, GLOD4, GCH1, CNKSR2, TBC1D19, TBC1D13,
TBC1D16, TBC1D15, AUTS2, ELP1, ZBED4, DKC1, MXI1, SCFD1, FAM222A, FAM222B, MEN1, OTUD7A, OTUD7B, TTI1, QSOX2, QNG1, KIF9, LAPTM4B, ESYT2, IFI44, EVA1B, EVA1C, PALM, LAYN, GPBP1,
ANKRD13C-DT, DSCC1, PRSS8, RB1, MAT2A, PXMP4, COPS9, KLRB1, GUCY1B1, BTNL8, RACK1, FHL1, PAWR, RAD51B, COL21A1, TYMSOS, KCNS3, TP53BP1, ARHGAP42, DARS1, GLRX5, GLRX2, GLRX3, PIH1D2, PIH1D1,
S100A11, S100A10, S100A13, S100A12, S100A16, KLHL8, MAMDC4, TCTN3, TCTN1, SYNE1, OTC, UBQLN1, UBQLN4, DAPK1, ULK4, TNR, STK11, SV2A, GRB14, HSD17B13, BMAL1, HEATR5B, ARNT2, MYBBP1A, EFCAB7,
RAD51AP1, PSMD5, PSMD1, PSMD3, PSMD2, COPS7B, SPIRE1, DKK3, SPIRE2, RABGGTA, KDM7A, ADCY7, CEP350, YEATS2, RAD54L2, GANC, HDAC5, HDAC7, TMEM161A, KIAA1549L, CDT1, TRAPPC11, TRAPPC13, CST6, CSTA,
CMC4, SRCAP, CEBPB, CEBPG, CRNN, TOMM40, EPB41L4B, CERS6, CERS5, CERS2, CERS3, TFB2M, MAN1A1, MAN1A2, PRDM4, IKBKG, SYNC, MGME1, ZFAND2B, MAN2A1, SYN1, DDX60, C18orf63, MALT1, DNAH14,
AHDC1, EDN1, EDN2, UBE2L6, PREX1, NOL4L, STON2, RGS14, RGS10, UTP3, SAMTOR, TEX47, VANGL1, ANKAR, BTN2A2, TTLL12, PLAU, PLAT, PMM1, ZNF701, ZNF707, DHX8, XPC, NSL1, DENND4B,
PHLDA2, TIPRL, SMAD7, GOLPH3L, SMAD1, ERICH1, TCEA2, TCEA1, CUEDC1, CUEDC2, PNN, CNPY3, APP, RFX7, RFX3, APC, TMEM179B, TARS2, IGFBP7, CLIC4, CLIC3, ZNF7, ZNF2, ZNF8, CDC5L,
SBDS, NSUN5, NSUN6, BRDT, BRD8, BRD9, BRD4, ZSCAN9, ZSCAN2, DNAJB12, DNAJB14, VILL, ATOSA, ATOSB, CFAP36, AKIRIN1, ASAP1, ASAP2, CSNK1G2, OLR1, SRRM3, TM2D2, TM2D3, OGFRL1, RSBN1,
ARHGAP23, ARHGAP22, ARHGAP26, ARHGAP29, RBFA, C14orf93, IL4R, DYNC1LI1, EFHC1, ABCG1, PKD2, ZNF133, ZNF134, KCNK6, SH3BGR, VWDE, MFGE8, DAZL, GTF2F2, ALPK1, MAU2, UBFD1, BIN1, TFG, CTNNBIP1,
KIAA1549, LRRC40, LRRC42, LRRC47, FNDC9, PWWP2A, DRC12, CCDC150, PCED1A, CNTROB, PALM3, MANSC1, FCF1, ATP6V0A4, ATP6V0A1, ATP6V0A2, ATP5F1A, PODXL2, LLGL1, NANP, LMNA, BDH1, SPG11, MARCKS, TMEM109,
SLC38A12, STAT6, COIL, CCM2, HLTF, KRT2, KRT7, KRT8, DACT1, DACT2, TMCC1, TMCC3, SPTBN1, TFAP2A, TFAP2C, TFAP2B, SAMHD1, CRABP2, CHMP2A, RREB1, PHC1, PHC3, PHC2, ZNF367, GRK3,
THAP12, VAX1, GP1BA, ALDH18A1, GLB1, PYCARD, EIF5A2, UBE2D4, UBE2D2, UBE2D1, EDNRA, EDNRB, SAP130, APOB, APOO, VCF1, CCDC50, CCDC51, WASHC3, CCDC57, MIX23, NUFIP2, NUFIP1, FBXO34, FBXO33,
MBOAT2, ALAS1, KIAA0513, CDCA7L, APBA2, MORC2, MORC4, GPATCH2L, RAI1, LGALS3BP, TTBK2, ZNFX1, MAGEF1, HYLS1, DFFA, MRPL42, MRPL40, MRPL47, MRPL44, TRIP6, NEK4, NEK2, NEK8, NEK9, DHPS,
CCDC8, STBD1, LAGE3, STAB2, TRMT2A, IMPACT, AURKA, AURKB, ACADVL, CHN1, AXL, CAV1, SKAP2, SKAP1, MRPS26, MRPS25, MRPS23, ZHX2, MEMO1, PHOSPHO2, ZNHIT3, ZNHIT1, STK11IP, NFS1, FBXL3,
DEK, MANEA, LRP5L, GBA2, ESAM, ERMN, DMAC2L, ATP5PF, ATP5PD, ATP5PO, MPZL3, MPZL1, MAGEA11, MET, NHERF1, CLP1, DTWD2, DTWD1, CPD, CPE, CPQ, HHIP, KRT18, ZFP69B, TM9SF3,
SPATS2L, NGFR, ACAA2, SUFU, PLA2G4A, CMTM3, CMTM1, CMTM6, CMTM4, NDUFA12, NDUFA13, SIPA1L3, ALDH1L2, GNG2, RASGEF1A, SMYD4, TRDMT1, CLK2, CLK3, TMEM150A, MTO1, ACVR2B, LYSMD4, OMG, C11orf68,
JHY, HSF1, KPNA6, KPNA3, KPNA2, KPNA1, B4GALT3, SULT2B1, MTCL2, DOHH, CHAC2, ZMYND10, ZMYND11, ZMYND19, KRTAP25-1, PBXIP1, LIG4, NAV3, NAV2, LIG1, LIG3, MRM3, ZKSCAN1, ZKSCAN8, TMEM182,
TMEM181, SLC68A1, TMEM187, TMEM186, TAF6, TAF4, HMOX1, HMOX2, FNIP2, PSMA3, PDCD7, PDCD4, PRUNE1, RIOX2, ARFGEF2, RPIA, ITPRID2, MACO1, TMEM53, ZNF674, ZNF672, ZNF670, SNN, ACLY, MGST2,
MGST1, LSR, LSS, PRSS54, LIN28A, FOXO1, ARL11, ANGEL2, DHRS7B, MANBAL, EIF4E2, WDR70, WDR75, WDR74, WDR77, PRPF3, PRPF6, PCF11, ZFP69, ZFP64, ZFP62, C5orf15, CZIB, CALML5, CALML4,
CREM, PDGFRB, RELCH, FAM234B, PCIF1, NDOR1, AGRN, RABL3, PACRGL, RUFY1, RUFY3, RUFY2, TRIM24, TRIM25, TRIM21, TRIM22, PPDPF, DNAJC28, BAG1, UTP11, ATXN10, RAP1GAP2, ECM1, NAP1L4, NAP1L5,
ABHD2, ABHD3, ABHD5, TWF1, AKAP11, GTF3A, AGO4, FAM120B, FAM120A, MAPK12, FZD3, ASH1L, PICK1, MRTO4, LPXN, NUP43, ZNF654, TARBP2, PPCS, TBC1D20, ZNF382, C1RL, WDFY3, ANKRD37, SLF1,
ANKRD39, MECR, AK9, TBCC, TBCA, BCKDK, EXOSC1, EXOSC7, EXOSC4, TULP3, INCENP, SKP2, SKP1, LRRFIP2, SUN3, SEC11C, OMA1, PCYT1A, C5AR1, PRRX1, TNRC6A, CARD6, ERP29, ARHGEF2, ADIRF,
BMP2K, MAEA, CACFD1, FAM53A, AHCY, PARL, DDX6, ZNF211, SLC7A5, SLC9B2, IPO8, IPO9, IPO4, STOX1, SHLD1, GABPB2, GABPB1, PAQR7, FADS3, CMPK1, CMPK2, PLOD1, ALDH6A1, NR2E1, DUS4L,
JPH1, TYK2, SLITRK5, PAPPA, PIK3C2A, LDAH, CEP70, CEP72, TANK, DLG3, SMG9, GREB1L, PELO, POTEJ, POTEI, POTEF, ARMCX6, ARMCX5, ARMCX4, CGGBP1, SF1, VPS9D1, PAFAH1B1, PAFAH1B2, STARD13,
STARD9, BLVRB, CERCAM, SHLD2, NAE1, TBCEL, PUS1, PUS3, ETS1, CHRM1, GLRX, MMP9, MMP2, TRAPPC2L, NGDN, IRF2BP2, IRF2BP1, IRF2BPL, USP38, USP31, SHMT1, USP37, PPFIBP1, KIF26B, SAAL1,
BLTP3A, UBAP2L, TNRC18, REV1, CTNND1, ZNF532, QSER1, SMOX, NPAS3, NPAS2, AP4E1, SNRNP40, PURB, C18orf54, CCDC28A, FSTL5, FSTL3, FSTL1, GSK3A, GSK3B, MSTO1, ZBTB1, AKR1A1, RNF220, MED31,
CASC3, HECW2, FGF13, TFAM, TMX4, TMX1, DAZAP1, CDC42SE2, APRT, LACTB, PUM2, RAD1, ZC3H8, ZC3H3, CIAO2A, ERAL1, APOL2, APOL1, DDX10, RPP14, URGCP, SMAGP, XYLT2, C4orf33, PDE5A,
ITPK1, COMTD1, MXD1, ASL, LAMP2, DUT, RPRD1A, CIAO1, PARP4, TRPM4, TRPM7, TRPM2, PARP1, EPN2, BCAS4, CD83, CD82, ZBED5, ZBED8, SCAND3, GALNT11, GALNT18, LIMK1, AFG3L2, KIAA0825

Gene list: intracellular
The living contents of a cell; the matter contained within (but not including) the plasma membrane, usually taken to exclude large vacuoles and masses of secretory or ingested material. In eukaryotes it includes the nucleus and cytoplasm. (Gene Ontology, GO_0005622)
